# Tebufenozide

Organism: Homo sapiens
Source: DSigDB
Evidence: PubChem bioassay activity

Targets (4):
- AR (androgen receptor): Potency 48.9662 uM; Ratio Potency (uM) 48.9662 uM
- CYP3A4 (cytochrome P450 family 3 subfamily A member 4): Potency 3.9811 uM
- NFE2L2 (NFE2 like bZIP transcription factor 2): Potency 61.1306 uM; Ratio Potency (uM) 61.1306 uM
- NR1H4 (nuclear receptor subfamily 1 group H member 4): Potency 54.941 uM
